DNTTIP1 (deoxynucleotidyltransferase terminal interacting protein 1)
Homo sapiens, ChEA3 tissue library, breast

Content: genes co-expressed with the factor in samples of this tissue

Co-expressed genes (300):
EIF6 EMC6 ACOT8 SNRPC UBE2C PFN1 CLTA CTNNBL1 CCDC124 SNRPB CUTA NDUFA8 ADPRS TOMM34 PSMB6 NELFE SCAND1 EXOSC5 POC1A ZNF593 AP2S1 CLIC1 CAVIN3 CUEDC2 PFDN1
PSMB7 DCPS MAGOH GMDS ACOT7 MRPL16 DRAP1 CBR3 DCTN3 FOSL1 MRPL54 NFKBIE DTYMK EIF3I MRPL17 MANBAL TMED1 PFDN6 SAP30 MED27 TMEM256 OVCA2 KCTD14 UBE2M MRPS24
MRPL12 FKBPL BCL2L12 NUDC MRPL43 PPIH PTTG1 NDUFB7 GSTO1 GSS LSM10 TYMS MSRA ITPA COA3 PPP1R14B RRP36 MRPS18A TSPO SAC3D1 BYSL MRM3 ARL2 CCDC71 MRPL53
MRPL14 NAA38 HSPBP1 PDZD11 MED31 EMP3 CHCHD1 TMEM160 PIMREG PFDN2 SMS PGLS COMMD5 THYN1 CENPW COPRS UCHL3 NDUFS5 WDR1 CPNE1 DOHH BCL2L1 TK1 C11orf68 ELP6
NDUFB11 CTU1 AURKB C9orf40 EBNA1BP2 GAR1 MRPS2 ADORA2B PGAM1 TOMM6 AURKAIP1 ENDOG TMEM14C CCDC85B CAPG LGALS1 NDUFB8 NDUFS4 PRPF31 S100A6 MRPL34 ACAT2 STK32C CTNNAL1 MCAT
RTL8C HPCAL1 YWHAE SSNA1 KIFC1 PPIL1 GADD45GIP1 VPS25 CDC20 PSMD13 DGUOK HINT2 VKORC1 CCDC86 TIMM23 MRPS6 BANF1 CFL1 CREB3 PEX39 FTSJ1 RUVBL2 MTFP1 ALYREF C1orf122
MAPRE1 ATOX1 TUBG1 TALDO1 WDR18 MRPL23 CKS1B FADD TBCC MYDGF EIF5A TMEM92 HMBS AC002398.9 MRPL4 HMGA1 REXO2 DDX28 HCFC1R1 PIH1D1 PKM NOP10 TSR3 LRRC42 SNRPD2
DTD1 SEC61B NOSIP SNAPC2 UBL5 KTI12 PBDC1 AAR2 LSM2 CKLF NDUFAF2 ENO1 RBM42 MTLN MRPL52 HTRA2 RNASEH2A TUBA1C FKBP1A EIPR1 FEN1 DNAJC8 CHCHD6 RPL27 DPM3
RNASEK STOML2 GALE BABAM1 GPN3 FAM174C PLAC8 CDC26 FZD2 DYNLRB1 HADH ERAL1 C19orf53 STK16 MCTS1 RP1-89D4.1 ZNF511 CDC42EP2 TMEM147 RAB34 WDR46 DBNDD2 CKS2 TCF19 CSTF2
RPL26L1 PSMA7 C11orf98 PAFAH1B3 FJX1 CCDC167 GET3 ALKBH7 ERI3 CSNK2B COL13A1 PSMD8 HCCS C1QBP ATP5MK KIF2C HPF1 IDH3B AIP MRPS12 ECSIT SHB MAD1L1 FOXA2 FARSA
PSMC3 URM1 ATP5MC1 PEF1 NOL7 LRRC20 MVB12A PPP2R5D POLR1H RRAGA MRPL39 GTF2F1 CLPP UBTD1 ARPC3 ACTR5 RP3-461F17.3 CDCA8 NICOL1 OSER1 ROMO1 ADRM1 MALSU1 H2AX IFRD2
JOSD2 DCUN1D5 UBE2L3 SLX9 FIBP KRTAP2-3 ACTB PSMA2 ELOVL1 ARMC6 MGAT2 PUSL1 MRPS26 TIMM22 PSMB1 TRAIP STX5 RPL36AL S100A5 AATF MEA1 HDAC3 WDR54 PLIN3 PGK1
